GO term: external encapsulating structure
Species: Drosophila melanogaster
Database: Gene Ontology annotations
Description: A structure that lies outside the plasma membrane and surrounds the entire cell or cells. This does not include the periplasmic space.
Identifier: GO:0030312
Parent terms: is a cellular anatomical structure; part of extracellular region
Child terms with annotated genes: extracellular matrix (273); egg chorion (42); solid phase of basement membrane (4); collagenous component of basement membrane (3); non-collagenous component of basement membrane (1)
Aspect: cellular component
Evidence codes: IBA biological aspect of ancestor

Genes annotated directly: is active in, IBA (43):
- CG32302 (uncharacterized protein)
- Peritrophin-A (Peritrophin A)
- CG7290 (uncharacterized protein)
- CG31077 (uncharacterized protein)
- CG33986 (uncharacterized protein)
- CG6996 (uncharacterized protein)
- CG5897 (uncharacterized protein)
- Muc68E (Mucin 68E)
- obst-I (obstructor-I)
- CG17147 (uncharacterized protein)
- CG7298 (uncharacterized protein)
- CG43673 (uncharacterized protein)
- obst-B (obstructor-B)
- CG10154 (uncharacterized protein)
- CG17826 (uncharacterized protein)
- obst-F (obstructor-F)
- CG17145 (uncharacterized protein)
- CG33985 (uncharacterized protein)
- CG42296 (uncharacterized protein)
- Mur89F (Mucin related 89F)
- CG13312 (uncharacterized protein)
- CG7248 (uncharacterized protein)
- CG6933 (uncharacterized protein)
- CG33263 (uncharacterized protein)
- CG34324 (uncharacterized protein)
- CG10140 (uncharacterized protein)
- Gasp (gasp)
- obst-G (obstructor-G)
- CG7252 (uncharacterized protein)
- CG13806 (uncharacterized protein)
- obst-E (obstructor-E)
- Mur2B (Mucin related 2B)
- CG7017 (uncharacterized protein)
- CG13837 (uncharacterized protein)
- CG5883 (uncharacterized protein)
- Mur18B (Mucin related 18B)
- obst-J (obstructor-J)
- Muc68D (Mucin 68D)
- obst-H (obstructor-H)
- CG10725 (uncharacterized protein)
- CG4835 (uncharacterized protein)
- obst-A (obstructor-A)
- CG43896 (uncharacterized protein)

Further genes annotated to more specific terms (294):
Vm26Ab, CG10031, CG34461, Mmp1, Kal1, Muc55B, CG14309, Muc14A, Ccp84Ad, Glt, Cpr47Ea, CG15080, Ccp84Ag, Crys, Cp18, Lcp65Ac, resilin, NetB, Cpr62Ba, Vm32E, Cpr65Ax1, CG13113, Lcp65Ag1, Cpr92A, CG11381,
Cpr49Ah, AdamTS-A, TwdlZ, CG12716, Cpr62Bb, LanB2, Lcp2, Ten-m, Cpr66D, CG13670, Cpr97Eb, CG32564, Muc18B, yellow-f2, frm, Muc4B, Lcp9, Cpr47Eb, tnc, CG42367, CG5639, Cpr31A, CG31928, sca, Plod,
wntD, CG31999, TwdlJ, Mmp2, Cp16, Cpr50Ca, Creld, prc, CG30281, Muc12Ea, CG1136, Cpr65Aw, CG34462, stw, CG13114, TwdlV, Cpr67B, l(3)mbn, Peritrophin-15b, TwdlP, TwdlL, CG5455, yellow-h, Cpr67Fa2, Lcp1,
fs(1)N, CG41520, Cpr11A, Mur82C, Cp15, Vm26Aa, Col4a1, CG15754, Lcp3, y, CG1889, vkg, eys, TwdlT, CG14515, Cpr78Cc, CG12517, Cpr49Aa, TwdlY, Cp36, Mp, Cpr47Ec, CG4009, Lcp65Ab2, SPARC,
Muc96D, psd, wb, Fas1, TwdlE, Ccp84Aa, Cpr47Ee, Cpr65Av, fat-spondin, Cpr92F, dec, dpy, ck, Lcp65Af, Cpr65Ea, CG12398, Cpr49Ab, Vajk2, Cpr78Ca, mspo, shf, Cpr50Cb, CG17211, Lcp65Aa, Lcp65Ab1,
CG9297, Cpr49Ae, Ccp84Af, Muc30E, Tb, Pxn, CG1791, CG15515, Muc91C, CG30280, TwdlB, CG30203, CG2150, dsx-c73A, Ccn, Cpr66Cb, CG15756, CG4066, nompA, l(2)34Fc, TwdlX, CG13998, Vajk4, Cpr76Bd, Muc68Ca,
CG9593, Ccp84Ab, Tsp, Timp, Cp7Fc, Cpr65Eb, Peritrophin-15a, Lcp65Ad, Cp7Fb, Cp38, CG15571, Mur29B, CG6788, Muc26B, trol, frac, Dg, Tig, Cpr65Ec, NetA, Lcp65Ag2, Cpr72Eb, CG9500, CG8642, SP2353,
Cpr72Ea, Cpr57A, TwdlO, TwdlS, TwdlW, stl, Cpr49Ad, yellow-f, dally, Cpr64Aa, Cpr65Az, CG10359, CG5550, Cpr64Ad, Cpr78Cb, TwdlD, LanB1, Ilp8, Cpr23B, magu, Cpr49Af, Lcp65Ae, Pxd, Cpr100A, Ndg,
CG32642, CG42342, nord, Ppn, CG17739, Twdlalpha, Ten-a, CG31661, Vm26Ac, CG30046, CG13084, TwdlM, Cpr72Ec, CG15570, TwdlQ, Vml, Acp65Aa, Cpr30F, Cpr47Eg, Galphas, Lcp65Ag3, CG8399, CG5758, Cpr51A, Hml,
Cpr67Fb, Cpr49Ag, TwdlG, serp, Mur11Da, dlp, Cpr76Ba, Cpr62Bc, TwdlR, Vajk1, atk, Cpr12A, TwdlF, Lcp4, Twdlbeta, Cpr5C, Cpr47Ef, AdamTS-B, CG32373, l(2)gl, CG31832, Cpr35B, CG13022, Ccp84Ae, Vajk3,
CG31926, Vm34Ca, TwdlH, Cpr67Fa1, Cpr76Bb, Cpr65Au, Cpr76Bc, CG13083, Pcp, Swim, Cpr78E, Cpr65Ay, Cpr64Ac, Muc11A, Edg84A, Cp7Fa, CG15721, Ccp84Ac, loh, TwdlN, knk, Eig71Ee, CG8927, CG13299, Cpr47Ed,
Cpr65Ax2, CG7668, verm, Cp19, CG43333, Cpr49Ac, CG1077, Cpr56F, Edg78E, Cpr97Ea, TwdlK, CG14187, Cpr73D, Cpr11B, TwdlC, Cpr30B, Cpr60D, Cpr64Ab, LanA
